# EP300 (EP300 lysine acetyltransferase) (part 2 of 15)

Organism: Homo sapiens
Source: GTRD 20.06
Method: at least one ChIP-seq meta-cluster of the factor in the promoter, -1000 to +100 bp from the transcription start site

Bound genes, continued:
AC103949.1, AC103952.1, AC103987.2, AC104002.3, AC104036.1, AC104051.1, AC104063.1, AC104071.1, AC104116.1, AC104118.1, AC104123.1, AC104129.1, AC104135.1, AC104151.1, AC104184.1, AC104187.1, AC104233.1, AC104260.1, AC104316.2, AC104365.2, AC104365.3, AC104389.2, AC104389.5, AC104445.1, AC104458.1,
AC104461.1, AC104463.1, AC104472.1, AC104506.1, AC104521.1, AC104532.2, AC104534.1, AC104564.2, AC104564.3, AC104564.4, AC104564.5, AC104623.1, AC104640.1, AC104653.2, AC104662.1, AC104662.2, AC104664.1, AC104667.1, AC104695.3, AC104695.4, AC104758.2, AC104758.5, AC104777.1, AC104785.1, AC104791.1,
AC104793.1, AC104794.2, AC104794.3, AC104794.5, AC104803.1, AC104819.3, AC104823.1, AC104825.1, AC104836.1, AC104961.1, AC104964.4, AC104982.2, AC104984.2, AC104985.1, AC104985.2, AC104996.1, AC105020.1, AC105020.5, AC105020.6, AC105031.2, AC105046.1, AC105094.1, AC105094.2, AC105105.1, AC105105.2,
AC105105.3, AC105105.4, AC105137.2, AC105150.1, AC105177.1, AC105180.1, AC105206.1, AC105219.2, AC105227.1, AC105275.1, AC105343.1, AC105345.1, AC105384.1, AC105389.1, AC105390.1, AC105393.2, AC105398.1, AC105429.1, AC105460.1, AC105935.1, AC105935.2, AC106028.2, AC106028.4, AC106028.5, AC106037.3,
AC106052.1, AC106732.1, AC106738.1, AC106739.1, AC106744.2, AC106789.1, AC106791.2, AC106795.2, AC106795.3, AC106795.5, AC106798.1, AC106799.1, AC106820.4, AC106822.1, AC106864.1, AC106870.1, AC106872.9, AC106874.1, AC106875.2, AC106892.1, AC106895.1, AC106900.1, AC107072.1, AC107074.1, AC107220.1,
AC107241.1, AC107294.1, AC107294.3, AC107308.1, AC107373.2, AC107375.1, AC107396.1, AC107463.1, AC107882.1, AC107884.2, AC107886.1, AC107905.1, AC107926.1, AC107958.3, AC107976.1, AC108002.1, AC108025.1, AC108037.1, AC108051.1, AC108058.1, AC108063.1, AC108125.1, AC108134.2, AC108134.3, AC108136.1,
AC108142.1, AC108206.1, AC108448.1, AC108449.1, AC108449.2, AC108449.3, AC108463.2, AC108472.1, AC108482.1, AC108488.1, AC108488.2, AC108516.1, AC108673.2, AC108673.3, AC108693.2, AC108727.2, AC108751.4, AC108752.1, AC108868.1, AC108868.2, AC109309.1, AC109322.1, AC109347.2, AC109349.1, AC109462.2,
AC109464.1, AC109464.2, AC109471.1, AC109479.3, AC109492.1, AC109597.2, AC109927.2, AC109992.2, AC110011.1, AC110023.1, AC110058.1, AC110285.2, AC110285.5, AC110285.6, AC110597.3, AC110716.1, AC110751.1, AC110760.1, AC110769.1, AC110769.2, AC110792.3, AC111149.1, AC111149.2, AC111152.2, AC111170.1,
AC111170.2, AC111182.1, AC111194.1, AC112176.1, AC112187.3, AC112219.2, AC112220.2, AC112220.3, AC112236.2, AC112484.1, AC112495.1, AC112503.2, AC112512.1, AC112693.3, AC112721.1, AC112721.2, AC112907.1, AC112907.3, AC113133.1, AC113146.1, AC113167.1, AC113189.1, AC113189.3, AC113192.3, AC113194.1,
AC113331.1, AC113346.1, AC113347.4, AC113382.2, AC113386.1, AC113391.1, AC113391.2, AC113398.2, AC113418.1, AC113608.2, AC113615.1, AC114271.1, AC114321.1, AC114401.1, AC114488.3, AC114489.1, AC114546.2, AC114550.2, AC114730.1, AC114760.2, AC114763.2, AC114776.1, AC114781.2, AC114803.1, AC114810.1,
AC114814.1, AC114877.1, AC114928.1, AC114939.1, AC114954.1, AC114956.1, AC114956.3, AC115099.1, AC115102.1, AC115522.1, AC115618.1, AC115622.1, AC115989.1, AC116021.1, AC116025.2, AC116036.2, AC116158.1, AC116158.2, AC116312.1, AC116337.3, AC116348.3, AC116351.2, AC116366.1, AC116447.1, AC116456.1,
AC116616.1, AC116634.1, AC116651.1, AC116667.1, AC116903.1, AC116913.1, AC117373.1, AC117383.1, AC117386.1, AC117386.2, AC117394.2, AC117402.1, AC117462.1, AC117465.1, AC117473.1, AC117490.2, AC117498.1, AC117500.3, AC117522.2, AC117944.1, AC118345.1, AC118553.1, AC118658.1, AC118754.2, AC118755.1,
AC118755.2, AC119396.1, AC119403.1, AC119424.1, AC119427.1, AC119677.1, AC119800.1, AC120024.1, AC120042.1, AC120114.2, AC120498.9, AC121154.1, AC121320.1, AC121338.1, AC121338.2, AC121757.1, AC121761.2, AC121764.1, AC122108.2, AC122129.2, AC122688.2, AC122694.1, AC122710.1, AC122719.2, AC123595.1,
AC123595.2, AC123912.1, AC123912.2, AC124016.2, AC124045.1, AC124066.1, AC124067.1, AC124067.2, AC124067.4, AC124069.1, AC124276.1, AC124283.1, AC124283.3, AC124290.2, AC124301.1, AC124312.4, AC124312.5, AC124784.1, AC124861.1, AC124893.1, AC124944.1, AC125257.1, AC125494.1, AC125494.3, AC125603.1,
AC125603.3, AC125613.1, AC125807.2, AC126118.1, AC126121.2, AC126177.3, AC126178.1, AC126323.5, AC126323.6, AC126696.1, AC126763.1, AC126768.1, AC126768.2, AC126773.6, AC127002.2, AC127024.2, AC127029.2, AC127459.1, AC127496.2, AC127496.3, AC127496.4, AC127496.5, AC127502.2, AC127521.1, AC127522.1,
AC127537.1, AC127540.1, AC128687.2, AC128707.1, AC128709.1, AC128709.3, AC129492.2, AC129507.3, AC129510.1, AC130324.2, AC130324.3, AC130343.2, AC130371.1, AC130371.2, AC130404.1, AC130415.1, AC130650.1, AC130650.2, AC130651.1, AC130710.1, AC131009.2, AC131009.3, AC131159.1, AC131211.1, AC131212.1,
AC131235.3, AC131238.1, AC131254.2, AC131391.1, AC131902.1, AC131934.1, AC131956.1, AC131956.2, AC131971.1, AC132192.1, AC132807.1, AC132825.3, AC132872.1, AC132872.2, AC132872.3, AC133065.1, AC133106.1, AC133528.1, AC133550.3, AC133552.5, AC133634.1, AC133644.2, AC133794.1, AC133919.1, AC133919.2,
AC133961.1, AC134043.2, AC134312.1, AC134312.4, AC134312.6, AC134349.1, AC134682.1, AC134772.1, AC134978.1, AC135012.1, AC135012.2, AC135048.2, AC135048.3, AC135050.1, AC135050.3, AC135050.4, AC135050.5, AC135166.1, AC135178.2, AC135178.4, AC135279.4, AC135371.1, AC135507.1, AC135782.2, AC135782.3,
AC135803.1, AC136475.3, AC136475.4, AC136475.5, AC136475.7, AC136475.9, AC136618.1, AC136628.1, AC137579.1, AC137579.2, AC137590.1, AC137590.2, AC137630.2, AC137630.3, AC137735.1, AC137834.2, AC138028.3, AC138028.4, AC138057.1, AC138123.1, AC138207.1, AC138207.4, AC138331.1, AC138360.1, AC138466.1,
AC138512.1, AC138646.1, AC138761.1, AC138811.1, AC138904.3, AC138932.2, AC138932.5, AC138956.2, AC139100.1, AC139100.2, AC139149.1, AC139493.2, AC139530.1, AC139530.3, AC139792.1, AC139887.1, AC140118.1, AC140481.2, AC140658.2, AC140725.1, AC142472.1, AC144450.1, AC144831.1, AC144836.1, AC145124.1,
AC145207.1, AC145207.2, AC145207.6, AC145207.7, AC145285.2, AC145285.3, AC145285.6, AC145423.2, AC145423.3, AC145625.1, AC147067.1, AC147067.2, AC147651.3, AC148476.1, AC148477.2, AC209154.1, AC211433.2, AC211476.2, AC217774.2, AC231533.1, AC233280.1, AC233701.1, AC233702.7, AC233702.9, AC233992.1,
AC233992.3, AC234772.2, AC239799.1, AC239800.2, AC239803.1, AC239868.3, AC241644.3, AC242426.2, AC242426.3, AC242842.1, AC242988.1, AC243547.2, AC243571.2, AC243585.1, AC243585.2, AC243654.1, AC243773.1, AC243773.2, AC243829.1, AC243829.2, AC243830.2, AC243960.1, AC243960.3, AC243965.2, AC243967.3,
AC244034.2, AC244035.2, AC244100.4, AC244197.2, AC244250.1, AC244453.1, AC244453.2, AC244453.3, AC244517.11, AC244517.12, AC244517.4, AC244517.7, AC244517.9, AC245014.1, AC245014.3, AC245036.5, AC245041.2, AC245052.1, AC245088.2, AC245100.1, AC245100.6, AC245140.2, AC245519.2, AC245884.1, AC245884.9,
AC246680.1, AC246785.3, AC246787.2, AC254629.1, AC254633.1, ACAA1, ACAA2, ACACA, ACACB, ACAD10, ACAD11, ACAD8, ACAD9, ACADL, ACADM, ACADS, ACADSB, ACADVL, ACAN, ACAP1, ACAP2, ACAP3, ACAT1, ACAT2, ACBD3,
ACBD4, ACBD5, ACBD7, ACCS, ACCSL, ACD, ACE, ACE2, ACE2-DT, ACER1, ACER2, ACER3, ACHE, ACIN1, ACKR1, ACKR2, ACKR3, ACKR4, ACKR5, ACLY, ACMSD, ACNATP, ACO1, ACO2, ACO2P1,
ACOD1, ACOT1, ACOT11, ACOT12, ACOT13, ACOT2, ACOT6, ACOT7, ACOT8, ACOT9, ACOX1, ACOX2, ACOX3, ACOXL, ACOXL-AS1, ACP1, ACP2, ACP3, ACP5, ACP6, ACP7, ACR, ACRBP, ACSBG1, ACSBG2,
ACSF2, ACSF3, ACSL1, ACSL3, ACSL4, ACSL5, ACSL6, ACSL6-AS1, ACSM1, ACSM2B, ACSM3, ACSM4, ACSM5, ACSS1, ACSS2, ACSS3, ACTA1, ACTA2, ACTA2-AS1, ACTB, ACTBL2, ACTBP1, ACTC1, ACTE1P, ACTG1,
ACTG1P12, ACTG1P14, ACTG1P15, ACTG1P19, ACTG1P23, ACTG1P25, ACTG2, ACTL10, ACTL11P, ACTL6A, ACTL6B, ACTL8, ACTL9, ACTMAP, ACTN1, ACTN1-DT, ACTN2, ACTN3, ACTN4, ACTR10, ACTR1A, ACTR1B, ACTR2, ACTR3, ACTR3-AS1,
ACTR3B, ACTR3BP2, ACTR3C, ACTR5, ACTR6, ACTR8, ACTRT2, ACTRT3, ACVR1, ACVR1B, ACVR1C, ACVR2A, ACVR2B, ACVR2B-AS1, ACVRL1, ACY1, ACY3, ACYP1, ACYP2, AD000671.3, ADA, ADA2, ADAD1, ADAD2, ADAD2-AS1,
ADAM10, ADAM11, ADAM12, ADAM15, ADAM17, ADAM18, ADAM19, ADAM19-AS1, ADAM1B, ADAM2, ADAM20P1, ADAM20P3, ADAM22, ADAM23, ADAM24P, ADAM28, ADAM29, ADAM30, ADAM32, ADAM33, ADAM3A, ADAM3B, ADAM5, ADAM6, ADAM7,
ADAM7-AS2, ADAM8, ADAM9, ADAMDEC1, ADAMTS1, ADAMTS10, ADAMTS12, ADAMTS13, ADAMTS14, ADAMTS15, ADAMTS16, ADAMTS16-DT, ADAMTS17, ADAMTS18, ADAMTS19, ADAMTS2, ADAMTS20, ADAMTS3, ADAMTS4, ADAMTS5, ADAMTS6, ADAMTS7, ADAMTS7P1, ADAMTS7P3, ADAMTS7P4,
ADAMTS8, ADAMTS9, ADAMTS9-AS1, ADAMTS9-AS2, ADAMTSL1, ADAMTSL2, ADAMTSL3, ADAMTSL4, ADAMTSL4-AS2, ADAMTSL5, ADAP1, ADAP2, ADAR, ADARB1, ADARB2, ADARB2-AS1, ADAT1, ADAT2, ADAT3, ADCK1, ADCK2, ADCK5, ADCY1, ADCY10, ADCY10P1,
ADCY2, ADCY3, ADCY4, ADCY5, ADCY6, ADCY6-DT, ADCY7, ADCY8, ADCY9, ADCYAP1, ADCYAP1R1, ADD1, ADD2, ADD3, ADD3-AS1, ADGB, ADGB-DT, ADGRA1, ADGRA2, ADGRA3, ADGRA3P1, ADGRB1, ADGRB2, ADGRB3, ADGRD1,
ADGRD2, ADGRE1, ADGRE2, ADGRE3, ADGRE5, ADGRF1, ADGRF3, ADGRF4, ADGRF5, ADGRG1, ADGRG2, ADGRG3, ADGRG5, ADGRG6, ADGRG7, ADGRL1, ADGRL1-AS1, ADGRL2, ADGRL3, ADGRL4, ADGRV1, ADH1B, ADH1C, ADH4, ADH5,
ADH5P3, ADH6, ADH7, ADHFE1, ADI1, ADIG, ADIPOQ, ADIPOR1, ADIPOR2, ADIRF, ADISSP, ADK, ADM, ADM2, ADM5, ADNP, ADNP-AS1, ADNP2, ADO, ADORA1, ADORA2A, ADORA2A-AS1, ADORA2B, ADORA3, ADPGK,
ADPGK-AS1, ADPRH, ADPRHL1, ADPRM, ADPRS, ADRA1A, ADRA1B, ADRA1D, ADRA2A, ADRA2B, ADRA2C, ADRB1, ADRB2, ADRB3, ADRM1, ADSL, ADSS1, ADSS2, ADTRP, AEBP1, AEBP2, AEN, AF001548.1, AF015720.1, AF038458.2,
AF064858.3, AF064860.1, AF067845.4, AF096876.1, AF106564.1, AF107885.2, AF111167.1, AF111169.2, AF121898.1, AF124730.1, AF127577.1, AF127936.1, AF129075.2, AF129408.1, AF131215.2, AF131215.4, AF131215.7, AF131216.4, AF181450.1, AF186192.1, AF186192.3, AF212831.1, AF213884.3, AF230666.1, AF233439.2,
AF235103.1, AF240627.1, AF241728.1, AF279873.3, AFAP1, AFAP1L1, AFAP1L2, AFDN, AFF1, AFF2, AFF3, AFF4, AFF4-DT, AFG1L, AFG2A, AFG2B, AFG3L1P, AFG3L2, AFM, AFMID, AFP, AFTPH, AGA, AGAP1, AGAP1-IT1,
AGAP11, AGAP1P2, AGAP2, AGAP2-AS1, AGAP3, AGBL1, AGBL1-AS1, AGBL2, AGBL3, AGBL4, AGBL4-AS1, AGBL5, AGBL5-AS1, AGER, AGFG1, AGFG2, AGGF1, AGGF1P4, AGGF1P6, AGGF1P7, AGGF1P8, AGGF1P9, AGK, AGK-DT, AGL,
AGMAT, AGMO, AGO1, AGO2, AGO3, AGO4, AGPAT1, AGPAT2, AGPAT3, AGPAT4, AGPAT4-IT1, AGPAT5, AGPS, AGPS-DT, AGR2, AGR3, AGRN, AGRP, AGT, AGTPBP1, AGTR1, AGTRAP, AGXT, AGXT2, AHCTF1,
AHCY, AHCYL1, AHCYL2, AHCYP7, AHDC1, AHI1, AHI1-DT, AHNAK, AHNAK2, AHR, AHRR, AHSA1, AHSA2P, AHSG, AHSP, AICDA, AIDA, AIDAP2, AIF1, AIF1L, AIFM1, AIFM2, AIFM3, AIG1, AIG1P1,
AIM2, AIMP1, AIMP2, AIP, AIPL1, AIRIM, AIRN, AJ003147.1, AJ003147.2, AJ006995.1, AJ009632.1, AJ009632.2, AJ011931.1, AJ239322.2, AJAP1, AJM1, AJUBA, AK1, AK2, AK3, AK3P3, AK4, AK5, AK6, AK7,
AK8, AK9, AKAIN1, AKAP1, AKAP1-DT, AKAP10, AKAP11, AKAP12, AKAP13, AKAP17A, AKAP19, AKAP2, AKAP3, AKAP5, AKAP6, AKAP7, AKAP8, AKAP8L, AKAP9, AKIP1, AKIRIN1, AKIRIN2, AKNA, AKNAD1, AKR1A1,
AKR1B1, AKR1B10, AKR1B10P2, AKR1B15, AKR1B1P1, AKR1C1, AKR1C2, AKR1C3, AKR1C4, AKR1C7P, AKR1C8, AKR1D1, AKR1E2, AKR7A2, AKT1, AKT1S1, AKT2, AKT3, AKTIP, AL008628.1, AL008635.1, AL008638.1, AL008638.4, AL008718.2, AL008719.1,
AL008721.2, AL008726.1, AL008729.2, AL008733.1, AL009181.1, AL020994.1, AL020994.3, AL020996.1, AL020996.3, AL020997.2, AL021026.1, AL021391.1, AL021393.1, AL021408.1, AL021578.1, AL021707.1, AL021707.3, AL021707.4, AL021707.5, AL021807.1, AL021878.2, AL021920.1, AL022100.2, AL022157.1, AL022310.1,
AL022311.1, AL022313.2, AL022313.4, AL022315.1, AL022318.1, AL022322.1, AL022323.2, AL022323.3, AL022323.4, AL022324.3, AL022328.1, AL022328.3, AL022334.2, AL022396.1, AL022724.2, AL023284.4, AL023584.1, AL023693.1, AL023803.3, AL023806.1, AL023881.1, AL024474.2, AL024497.1, AL031056.1, AL031118.1,
AL031123.2, AL031274.1, AL031275.1, AL031280.1, AL031428.1, AL031429.2, AL031432.1, AL031432.3, AL031587.2, AL031587.3, AL031587.4, AL031599.1, AL031600.2, AL031600.3, AL031651.1, AL031663.3, AL031665.2, AL031666.3, AL031668.1, AL031670.1, AL031674.1, AL031705.1, AL031710.2, AL031714.1, AL031717.1,
AL031722.1, AL031733.2, AL031772.1, AL031773.1, AL031848.1, AL031848.2, AL033379.1, AL033381.1, AL033381.2, AL033384.1, AL033384.2, AL033504.1, AL033528.2, AL033543.1, AL034349.1, AL034374.1, AL034376.2, AL034397.2, AL034428.1, AL034548.1, AL034550.1, AL035078.2, AL035404.2, AL035415.1, AL035416.1,
AL035420.3, AL035425.2, AL035425.3, AL035425.4, AL035427.1, AL035541.1, AL035658.1, AL035701.1, AL049536.1, AL049539.1, AL049541.1, AL049552.1, AL049555.1, AL049569.1, AL049594.1, AL049597.2, AL049612.1, AL049648.1, AL049651.2, AL049748.1, AL049775.2, AL049775.3, AL049777.1, AL049780.1, AL049780.2,
AL049794.2, AL049795.2, AL049796.1, AL049812.2, AL049833.2, AL049840.4, AL049840.5, AL049840.6, AL049870.3, AL049871.1, AL049874.3, AL050320.1, AL050327.1, AL050331.2, AL050338.1, AL050343.2, AL050402.1, AL050403.2, AL078587.1, AL078599.2, AL078605.1, AL078612.1, AL078645.1, AL079307.2, AL079343.1,
AL080251.1, AL080276.2, AL080316.1, AL080317.1, AL096677.2, AL096701.3, AL096803.4, AL096828.1, AL096828.2, AL096828.3, AL096869.3, AL109614.1, AL109659.1, AL109741.3, AL109807.1, AL109811.1, AL109811.4, AL109914.1, AL109933.1, AL109936.2, AL109945.1, AL109954.1, AL109976.1, AL110115.2, AL110292.1,
AL110503.1, AL110504.1, AL117328.2, AL117332.1, AL117335.1, AL117336.1, AL117341.1, AL117378.1, AL117378.2, AL117379.1, AL118505.1, AL118508.2, AL118522.1, AL118556.1, AL118558.3, AL121578.3, AL121580.1, AL121583.1, AL121672.1, AL121672.3, AL121748.1, AL121759.1, AL121759.2, AL121760.1, AL121761.1,
AL121768.1, AL121772.2, AL121772.3, AL121781.1, AL121790.1, AL121790.2, AL121820.2, AL121829.2, AL121845.4, AL121885.1, AL121890.3, AL121890.5, AL121892.1, AL121894.2, AL121906.1, AL121910.1, AL121917.2, AL121929.1, AL121929.2, AL121944.1, AL121970.1, AL121985.1, AL121987.1, AL121992.2, AL121999.1,
AL122008.1, AL122010.1, AL122017.1, AL122034.1, AL122035.1, AL122035.2, AL122125.1, AL132642.1, AL132655.3, AL132657.1, AL132711.1, AL132712.1, AL132712.2, AL132765.2, AL132796.2, AL132801.1, AL132857.1, AL132875.2, AL133163.2, AL133215.1, AL133243.2, AL133243.3, AL133245.1, AL133260.2, AL133268.2,
AL133268.3, AL133279.3, AL133297.1, AL133299.1, AL133304.1, AL133304.2, AL133304.3, AL133330.1, AL133342.1, AL133343.1, AL133346.1, AL133371.1, AL133387.1, AL133387.2, AL133396.2, AL133406.3, AL133410.1, AL133453.1, AL133467.2, AL133481.1, AL133492.1, AL133499.1, AL133520.1, AL133551.1, AL133553.1,
AL135746.1, AL135786.2, AL135787.1, AL135790.1, AL135818.1, AL135818.2, AL135878.1, AL135902.2, AL135905.1, AL135908.1, AL135910.1, AL135924.2, AL135934.1, AL135960.1, AL135999.3, AL136038.2, AL136115.1, AL136115.2, AL136131.2, AL136131.3, AL136141.1, AL136146.2, AL136164.4, AL136172.1, AL136181.1,
AL136295.7, AL136298.1, AL136301.1, AL136307.1, AL136309.4, AL136360.2, AL136361.1, AL136368.1, AL136369.2, AL136376.1, AL136460.1, AL136526.1, AL136537.1, AL136964.1, AL136980.1, AL136982.2, AL136982.7, AL136984.1, AL136985.2, AL136987.1, AL137003.2, AL137009.1, AL137024.1, AL137026.1, AL137027.1,
AL137060.3, AL137071.1, AL137076.1, AL137078.1, AL137078.2, AL137220.1, AL137230.1, AL137246.1, AL137779.1, AL137784.2, AL137796.1, AL137798.1, AL137802.1, AL137802.2, AL137856.1, AL138478.1, AL138689.1, AL138690.1, AL138731.1, AL138749.1, AL138759.1, AL138760.1, AL138762.1, AL138767.1, AL138767.2,
AL138808.1, AL138820.1, AL138830.1, AL138831.1, AL138831.2, AL138885.2, AL138895.1, AL138899.1, AL138900.1, AL138916.1, AL138955.1, AL138963.4, AL138966.2, AL138995.1, AL139002.1, AL139021.1, AL139023.1, AL139035.1, AL139099.1, AL139099.4, AL139118.1, AL139120.1, AL139123.1, AL139124.1, AL139130.1,
AL139142.1, AL139161.1, AL139193.1, AL139230.1, AL139237.1, AL139246.1, AL139246.4, AL139246.5, AL139254.1, AL139280.1, AL139286.2, AL139287.1, AL139288.1, AL139317.3, AL139349.1, AL139383.1, AL139384.2, AL139412.1, AL139420.2, AL139424.1, AL139807.1, AL157359.1, AL157359.2, AL157371.1, AL157373.2,
AL157378.1, AL157387.1, AL157392.3, AL157392.4, AL157392.5, AL157400.3, AL157400.5, AL157413.1, AL157414.1, AL157762.1, AL157786.1, AL157813.1, AL157832.1, AL157832.2, AL157888.1, AL157904.1, AL157932.1, AL157937.1, AL157938.2, AL157944.1, AL158042.1, AL158055.1, AL158071.4, AL158071.5, AL158147.1,
AL158151.3, AL158151.4, AL158152.2, AL158163.2, AL158207.2, AL158211.1, AL158211.2, AL158211.3, AL158211.4, AL158801.3, AL158817.1, AL158832.1, AL158834.1, AL158835.2, AL158847.1, AL159153.1, AL159169.3, AL159972.1, AL160004.1, AL160006.1, AL160035.1, AL160153.1, AL160163.1, AL160262.1, AL160286.2,
AL160286.3, AL160290.1, AL160291.1, AL160313.1, AL160396.1, AL160408.2, AL160408.3, AL160408.4, AL160411.1, AL161421.1, AL161431.1, AL161638.1, AL161638.2, AL161640.1, AL161645.1, AL161668.1, AL161668.4, AL161669.1, AL161669.3, AL161716.1, AL161729.1, AL161729.2, AL161729.4, AL161734.1, AL161752.1,
AL161756.1, AL161757.2, AL161772.1, AL161782.1, AL161785.2, AL161785.3, AL161891.1, AL161896.1, AL161937.1, AL161938.1, AL162151.1, AL162171.1, AL162171.3, AL162231.2, AL162253.1, AL162258.2, AL162274.1, AL162274.2, AL162311.3, AL162386.2, AL162390.1, AL162391.1, AL162394.1, AL162399.1, AL162400.1,
AL162408.1, AL162412.1, AL162424.1, AL162430.2, AL162431.1, AL162456.1, AL162464.1, AL162497.1, AL162591.2, AL162595.2, AL162632.3, AL162713.1, AL162724.1, AL162726.1, AL162726.4, AL163953.1, AL163974.1, AL352977.1, AL352979.2, AL352984.1, AL353150.1, AL353152.1, AL353581.1, AL353593.1, AL353600.1,
AL353604.1, AL353608.1, AL353612.1, AL353615.1, AL353622.2, AL353633.1, AL353651.1, AL353699.1, AL353708.1, AL353708.3, AL353732.1, AL353740.1, AL353747.2, AL353771.1, AL353801.1, AL353801.3, AL353803.2, AL353803.4, AL353803.5, AL353811.1, AL353813.1, AL354696.1, AL354707.1, AL354733.2, AL354794.1,
AL354811.1, AL354821.1, AL354824.1, AL354836.1, AL354861.2, AL354861.3, AL354892.1, AL354892.2, AL354893.2, AL354919.1, AL354919.2, AL354956.1, AL354977.2, AL354979.1, AL354984.2, AL355001.2, AL355073.1, AL355075.3, AL355075.4, AL355076.2, AL355102.5, AL355112.1, AL355297.2, AL355297.3, AL355300.1,
AL355303.1, AL355306.2, AL355310.1, AL355310.3, AL355312.2, AL355314.1, AL355472.2, AL355472.3, AL355482.1, AL355483.1, AL355483.2, AL355483.3, AL355490.2, AL355497.2, AL355526.1, AL355537.1, AL355596.1, AL355607.1, AL355802.3, AL355803.1, AL355810.1, AL355816.2, AL355870.1, AL355974.1, AL355974.2,
AL355994.3, AL356017.1, AL356019.1, AL356019.2, AL356055.1, AL356108.1, AL356218.1, AL356289.1, AL356299.2, AL356309.1, AL356309.2, AL356310.1, AL356311.1, AL356414.1, AL356421.2, AL356441.1, AL356481.3, AL356488.2, AL356489.1, AL356580.1, AL356652.1, AL356753.1, AL356756.1, AL356859.1, AL356966.1,
AL357033.1, AL357033.3, AL357054.4, AL357078.1, AL357127.1, AL357140.2, AL357172.1, AL357314.1, AL357500.1, AL357518.1, AL357552.2, AL357558.1, AL357673.2, AL357793.1, AL357832.1, AL357936.1, AL358072.1, AL358075.1, AL358115.1, AL358215.1, AL358292.1, AL358393.1, AL358472.3, AL358472.4, AL358473.1,
AL358613.2, AL358779.1, AL358781.1, AL358790.1, AL358876.2, AL358933.1, AL358937.1, AL359091.3, AL359182.1, AL359232.1, AL359258.2, AL359317.1, AL359397.1, AL359397.2, AL359458.1, AL359532.1, AL359551.1, AL359636.1, AL359636.2, AL359643.2, AL359649.1, AL359694.2, AL359697.1, AL359706.1, AL359710.1,
AL359711.2, AL359752.1, AL359764.1, AL359878.1, AL359880.1, AL359881.3, AL359915.1, AL359918.2, AL359979.1, AL360012.1, AL360014.1, AL360091.3, AL360157.1, AL360169.1, AL360181.2, AL360181.4, AL360182.2, AL360219.1, AL360267.1, AL360268.1, AL360268.2, AL360270.3, AL365181.1, AL365181.3, AL365181.4,
AL365184.1, AL365203.2, AL365258.1, AL365273.1, AL365295.1, AL365330.1, AL365356.4, AL365436.2, AL389889.1, AL390037.1, AL390061.1, AL390066.1, AL390195.1, AL390254.1, AL390294.1, AL390718.1, AL390719.2, AL390774.2, AL390786.1, AL390816.1, AL390816.2, AL390835.1, AL390856.1, AL390860.1, AL390866.1,
AL390961.2, AL390962.1, AL391069.3, AL391095.1, AL391262.1, AL391335.1, AL391336.1, AL391421.1, AL391422.3, AL391497.1, AL391704.1, AL391704.2, AL391834.1, AL391834.2, AL391863.2, AL391987.1, AL392023.1, AL392046.1, AL392083.1, AL392086.1, AL392089.1, AL392172.1, AL392183.1, AL441943.1, AL442067.1,
AL442067.2, AL442071.1, AL442128.2, AL442163.1, AL442638.1, AL445123.1, AL445190.1, AL445193.2, AL445223.1, AL445228.1, AL445237.1, AL445248.1, AL445288.1, AL445307.1, AL445309.1, AL445423.1, AL445430.2, AL445471.2, AL445490.1, AL445493.2, AL445531.1, AL445584.2, AL445645.1, AL445647.1, AL445685.1,
AL449266.1, AL449423.1, AL450003.1, AL450267.1, AL450270.1, AL450306.1, AL450313.1, AL450327.1, AL450344.1, AL450344.3, AL450345.1, AL450384.1, AL450423.1, AL450426.1, AL450468.1, AL450468.2, AL450469.1, AL450992.1, AL451007.2, AL451042.1, AL451047.1, AL451049.1, AL451069.2, AL451070.1, AL451085.1,
AL451127.1, AL451137.2, AL499627.2, AL500522.1, AL512288.1, AL512306.3, AL512357.1, AL512366.1, AL512380.2, AL512408.1, AL512413.1, AL512444.1, AL512488.1, AL512506.1, AL512598.1, AL512604.3, AL512625.2, AL512652.1, AL512662.1, AL512770.1, AL512791.1, AL513122.2, AL513164.1, AL513165.1, AL513190.1,
AL513211.1, AL513304.1, AL513314.1, AL513314.2, AL513320.1, AL513321.2, AL513323.1, AL513324.1, AL513327.1, AL513327.3, AL513348.1, AL513412.1, AL513477.2, AL513523.3, AL513523.4, AL513534.2, AL583722.1, AL583722.2, AL583722.3, AL583803.1, AL583804.1, AL583805.2, AL583839.1, AL583852.1, AL583859.1,
AL589684.1, AL589739.1, AL589745.2, AL589765.5, AL589765.6, AL589765.7, AL589843.1, AL589923.1, AL589935.1, AL589986.1, AL589990.1, AL590133.1, AL590302.1, AL590378.1, AL590385.1, AL590438.1, AL590483.1, AL590483.2, AL590560.2, AL590648.2, AL590666.1, AL590666.3, AL590705.1, AL590714.1, AL590723.1,
AL590787.1, AL590822.1, AL590867.1, AL591030.1, AL591167.1, AL591222.1, AL591503.1, AL591686.1, AL591742.2, AL591767.1, AL591770.1, AL591845.1, AL591848.3, AL591895.1, AL591926.5, AL592071.1, AL592078.1, AL592114.3, AL592146.1, AL592161.1, AL592164.1, AL592166.1, AL592295.4, AL592301.1, AL592402.1,
AL592424.1, AL592430.2, AL592431.1, AL592431.2, AL592464.1, AL592464.2, AL592466.1, AL592494.2, AL596087.3, AL596094.1, AL596188.1, AL596202.1, AL596244.1, AL596247.1, AL596442.2, AL596451.1, AL603756.1, AL603832.1, AL603840.1, AL603962.1, AL604028.1, AL606468.1, AL606519.1, AL606534.2, AL606537.1,
AL606760.2, AL606970.1, AL606970.2, AL627171.1, AL645465.1, AL645608.1, AL645608.2, AL645608.7, AL645608.8, AL645924.1, AL645939.4, AL645941.1, AL645941.3, AL646090.1, AL662791.1, AL662844.3, AL662844.4, AL662884.1, AL662889.1, AL663074.1, AL669970.2, AL671710.1, AL672277.1, AL683807.2, AL683813.1,
AL683887.1, AL691403.2, AL691432.2, AL691482.3, AL691515.2, AL713965.1, AL731533.1, AL731537.2, AL731555.1, AL731566.2, AL731566.3, AL731571.1, AL731575.1, AL731577.1, AL731577.2, AL731684.1, AL732292.2, AL732314.6, AL732323.1, AL807740.1, AL807752.2, AL807752.3, AL807752.5, AL807757.2, AL807761.3,
AL844908.1, AL844908.2, AL928654.2, AL928921.1, ALAD, ALAS1, ALB, ALCAM, ALDH16A1, ALDH18A1, ALDH1A1, ALDH1A2, ALDH1A3, ALDH1A3-AS1, ALDH1B1, ALDH1L1, ALDH1L1-AS1, ALDH1L1-AS2, ALDH1L2, ALDH2, ALDH3A1, ALDH3A2, ALDH3B1, ALDH3B2, ALDH4A1,
ALDH5A1, ALDH6A1, ALDH7A1, ALDH7A1P1, ALDH7A1P2, ALDH9A1, ALDOA, ALDOC, ALG1, ALG10, ALG10B, ALG11, ALG12, ALG13, ALG14, ALG1L10P, ALG1L1P, ALG1L2, ALG1L8P, ALG1L9P, ALG2, ALG3, ALG3P1, ALG5, ALG6,
ALG8, ALG9, ALK, ALKAL1, ALKAL2, ALKBH1, ALKBH2, ALKBH3, ALKBH3-AS1, ALKBH4, ALKBH5, ALKBH6, ALKBH7, ALKBH8, ALLC, ALMS1, ALMS1P1, ALOX12, ALOX12B, ALOX12P2, ALOX15, ALOX15B, ALOX15P2, ALOX5, ALOX5AP,
ALOXE3, ALPG, ALPK1, ALPK2, ALPK2-AS1, ALPL, ALPP, ALS2, ALS2CL, ALX1, ALX3, ALX4, ALYREF, AMACR, AMANZI, AMBP, AMBRA1, AMD1, AMDHD1, AMDHD2, AMELX, AMER1, AMER2, AMER3, AMFR,
AMH, AMHR2, AMIGO1, AMIGO2, AMIGO3, AMMECR1, AMMECR1L, AMN, AMN1, AMN1-AS1, AMOT, AMOTL1, AMOTL2, AMPD1, AMPD2, AMPD3, AMPH, AMT, AMTN, AMY2B, AMZ1, AMZ2, AMZ2P1, AMZ2P2, ANAPC1,
ANAPC10, ANAPC11, ANAPC13, ANAPC15, ANAPC16, ANAPC2, ANAPC4, ANAPC5, ANAPC7, ANG, ANGEL1, ANGEL2, ANGPT1, ANGPT2, ANGPT4, ANGPTL1, ANGPTL2, ANGPTL3, ANGPTL4, ANGPTL5, ANGPTL6, ANGPTL7, ANGPTL8, ANK1, ANK2,
ANK3, ANKAR, ANKDD1A, ANKDD1B, ANKEF1, ANKFN1, ANKFY1, ANKH, ANKHD1, ANKHD1-DT, ANKHD1-EIF4EBP3, ANKIB1, ANKK1, ANKLE1, ANKLE2, ANKMY1, ANKMY2, ANKRA2, ANKRD1, ANKRD10, ANKRD11, ANKRD11-AS2, ANKRD11-AS3, ANKRD11-DT, ANKRD12,
ANKRD13A, ANKRD13B, ANKRD13C, ANKRD13C-DT, ANKRD13D, ANKRD16, ANKRD17, ANKRD17-DT, ANKRD18B, ANKRD18FP, ANKRD19P, ANKRD2, ANKRD20A11P, ANKRD20A3P, ANKRD20A5P, ANKRD20A8P, ANKRD22, ANKRD23, ANKRD24, ANKRD26, ANKRD26P4, ANKRD27, ANKRD28, ANKRD29, ANKRD30A,
ANKRD30B, ANKRD30BL, ANKRD31, ANKRD33, ANKRD33B, ANKRD33BP1, ANKRD34A, ANKRD34B, ANKRD34C-AS1, ANKRD35, ANKRD36, ANKRD36B, ANKRD36BP2, ANKRD36C, ANKRD37, ANKRD39, ANKRD40, ANKRD40CL, ANKRD42, ANKRD42-DT, ANKRD44, ANKRD44-IT1, ANKRD45, ANKRD46, ANKRD49,
ANKRD50, ANKRD52, ANKRD53, ANKRD54, ANKRD55, ANKRD55-AS1, ANKRD6, ANKRD60, ANKRD62, ANKRD62P1, ANKRD63, ANKRD65, ANKRD66, ANKRD7, ANKRD9, ANKS1A, ANKS1B, ANKS3, ANKS4B, ANKS6, ANKUB1, ANKZF1, ANLN, ANO1, ANO10,
ANO2, ANO3, ANO4, ANO6, ANO7, ANO8, ANO9, ANP32A, ANP32AP1, ANP32B, ANP32E, ANPEP, ANTKMT, ANTXR1, ANTXR2, ANTXRL, ANXA1, ANXA10, ANXA11, ANXA13, ANXA2, ANXA2R, ANXA2R-AS1, ANXA3, ANXA4,
ANXA5, ANXA6, ANXA7, ANXA8, ANXA8L1, ANXA9, AOAH, AOAH-IT1, AOC1, AOC2, AOC3, AOC4P, AOPEP, AOX1, AOX2P, AP000146.1, AP000233.1, AP000254.2, AP000282.1, AP000290.1, AP000302.1, AP000317.1, AP000345.2, AP000347.2, AP000350.5,
AP000350.6, AP000355.1, AP000402.1, AP000424.2, AP000426.1, AP000432.1, AP000439.3, AP000474.1, AP000477.1, AP000487.2, AP000547.3, AP000640.1, AP000688.3, AP000692.2, AP000697.1, AP000721.2, AP000755.2, AP000757.2, AP000763.4, AP000766.1, AP000769.2, AP000777.1, AP000781.1, AP000785.1, AP000786.1,
AP000808.1, AP000821.1, AP000842.1, AP000855.1, AP000864.1, AP000879.2, AP000892.1, AP000893.2, AP000894.3, AP000894.4, AP000911.1, AP000915.1, AP000915.2, AP000919.4, AP000936.1, AP000941.1, AP000943.1, AP000944.1, AP000959.1, AP000997.2, AP000997.3, AP001005.3, AP001007.2, AP001007.3, AP001011.1
